PD137244
Homo sapiens, Probes & Drugs

Targets (5):
- CYP2C19 (cytochrome P450 family 2 subfamily C member 19): biochemical pActivity 4.7
- CYP2C9 (cytochrome P450 family 2 subfamily C member 9): biochemical pActivity 4.54
- CYP3A4 (cytochrome P450 family 3 subfamily A member 4): biochemical pActivity 4.88
- FGFR1 (fibroblast growth factor receptor 1): biochemical pActivity 5.46
- FGFR4 (fibroblast growth factor receptor 4): covalent; biochemical pActivity 7.89
